# Top 500 up genes for SARS-CoV-2 infection in Rhesus macaques at Group 1 dose in Bronchoalveolar Lavage at 7 DPI from GSE156701

Organism: Homo sapiens
Source: Enrichr library COVID-19 Related Gene Sets 2021
Set type: gene sets from coronavirus studies: infection signatures, host interactors and screen hits
Resource: https://maayanlab.cloud/covid19/

Genes (472):
CLCA1, MARCKSL1, COL3A1, WNT5A, SDC1, GIMAP1-GIMAP5, KIF23, NCAPH, TRPV6, IL20RA, MATN1, KRT17, NREP, CCNB2, CD7, PLK4, CEACAM5, CHAF1A, ADCK1, PTGER1, HTRA1, TMT1A, PLK1, MAST1, FADS2,
AVIL, SERINC2, MFGE8, GNLY, CCNO, TNFRSF11A, KRT13, PCMTD2, BHMT, DKK3, HGF, TMED3, SLC6A15, GJB2, HPSE, BMP7, GALNT7, ARHGDIG, DHFR, CCNB1, COXFA4L2, SMTN, RTN4RL2, TMEM190, SYN1,
CHST10, SLC16A2, RNASE3, MUC12, SPOCK3, FBXO43, CEACAM6, TINAGL1, MOXD1, UBE2C, SLC22A14, OAS1, UPK3B, HERC6, HYLS1, NIPSNAP1, BPIFA1, NSG1, CPE, RNF39, PADI1, ASPHD2, OTX2, SS18, PYCR1,
SEC24D, AKR7A3, ALDH18A1, P2RY2, DMBT1, ZP3, CDCA5, DACT2, MPDZ, ITGB3, PTPRS, TPX2, DACT3, BUB1, SEMA5A, EPHA1, GAL, TMEM184B, GPC1, CDT1, DERL3, HSD3B7, ENTPD2, GAN, TIGD3,
SFN, KIF15, PRTN3, CALML3, ACOT7, DEPDC1B, CRLF1, CREB3L1, SLC22A31, REC8, SIGLEC14, CDCA8, DYSF, TBCCD1, TAPBP, CDH3, TOP2A, VSIG2, CAV1, ITGB6, GJB3, GPRC5A, TBC1D24, MBOAT7, LY6D,
POC1A, SCARA3, EHD3, ANXA8, NECAB2, SCIN, IGFBP3, GPR157, NAPSA, CAPN5, GNG4, SPDYA, EVA1A, ESCO2, KNSTRN, PI16, OAS2, TIMP1, LOXL1, CANT1, LAMA3, VSIG4, SLC5A7, ELANE, VSIG1,
PCYOX1L, MDFI, LOXL4, PCTP, SLC6A4, TMEM200C, MUC1, SLC38A5, MPZL2, SLC46A2, DNAJC10, PADI3, FAM178B, LPCAT1, ZCCHC12, FAM111B, SLC43A2, CCNF, PGLYRP3, PLD3, CHAF1B, DTL, B3GNT9, IHH, TLE1,
SFXN2, SMAGP, FZD9, MYO3B, CYS1, WNT4, FOXN4, FOS, SPHK1, ADRA2A, ENOX1, EPHX3, TTK, C3, CALM3, RBP1, SLC6A14, DLGAP5, DLL4, SAPCD2, PSAT1, HMGA1, SLC35G1, GZMB, FAM171A1,
KIF18A, WIPI1, CDC42EP1, CDC20, SPRY2, LPCAT3, ELOVL4, FOXE1, AKR1E2, MELTF, VEGFA, UBE2T, SLC16A12, SNX31, MAOA, FPR3, ALAS2, FOXM1, GPR87, IGFBP2, SHCBP1, KRT4, DOK4, CD55, NPC1L1,
NOTCH3, NEK2, POLH, ABHD6, SLC39A8, KLK11, IGFBPL1, HENMT1, SLC25A10, RAB3D, YPEL1, BLOC1S3, CDYL2, OR6B2, ITGA8, MYH11, ANGPTL4, PLA1A, E2F7, GRIN3B, SUV39H1, SKA1, SACK1D, LDHC, ICOS,
S1PR5, SOAT1, AZU1, NT5DC2, DIAPH3, TM4SF1, PREP, KIF20A, DQX1, DSG2, ARRDC3, SLC27A4, ENHO, ALPL, CGA, SLC38A8, TP63, PGAM1, SLC3A1, TYRO3, AURKA, PADI2, KRT24, SYT5, BIRC5,
IFIT1, KIFC1, PDPN, KRT16, ASS1, MN1, RACGAP1, DSC2, RTP1, HSPA2, SPARC, TMEM62, OAF, SYNC, PCSK9, KRT14, FRMD8, GZMA, CP, KRT6A, PTGES, MTPAP, CCNA2, GJB1, OSR2,
ITGA2, NUF2, IFI44L, NFE2L3, SCAMP4, CD70, SLC52A3, PPFIBP2, CMPK2, ADD3, GAST, SERPINH1, CCDC87, FGFBP1, BRCA2, MFAP2, RDH12, GRAMD4, NKX2-8, WNT2B, ANXA10, NUSAP1, CBLC, TNFRSF21, KRT6B,
MX2, UHRF1, TXNDC5, RSAD2, LYPD3, ZNF354C, IL33, TNS4, CLDN9, VANGL2, WNT8B, ALOX15B, SHISA2, GMDS, RPS15A, NR2E1, CRABP1, EPHA7, RDH10, SMIM18, GPR161, CRTAC1, GPRIN2, NPDC1, CHRNA3,
LRRN4, IL12RB2, SLC43A1, ECT2, RNF182, PRSS8, DDX60, CDC20B, SPINK1, RRM2, RAD51AP1, TGFB2, GRID2IP, NPNT, MCU, CALY, SHISA8, KRT6C, PLIN3, COL9A3, BNIPL, CHST4, ALPP, LANCL3, IGFBP7,
SEMA3A, UPK1B, SULT2B1, AQP5, KRT7, KRT5, FAT2, GINS1, CLCA2, ERLN, GABRP, IGFBP1, CDH4, LEFTY2, GSTA5, ULBP2, MSMB, FUT2, CIMIP4, CYBRD1, CCKBR, UBE2Q2, C1S, TMPRSS2, IDH2,
CNIH2, ADORA2B, KIF11, PBK, SULF2, FHL2, PCDH19, YBX2, PAGE2B, BAIAP3, TM6SF2, TCN2, MALL, PARPBP, SMU1, SLFN5, CENPT, COL1A2, LAD1, CLDN12, HES6, TMEM213, NXF3, MELK, FANCI,
MXRA8, CSTL1, LIPG, VGLL1, TRPM6, MKI67, ORC1, RASD1, ZNF391, S100A16, CAV2, GSN, IP6K3, CXCL14, IFI6, RHBDL3, PTGIR, LPO, ACSL3, CDK1, CXCL6, CXCL12, RNF26, ID1, RAI14,
TBC1D8, DLEU7, LTF, PRRX2, ZNF879, CHPF, MEIS3, MAPK11, ATP2B3, FIBCD1, ADAM9, RADIL, AK4, DCAF12, B3GNT6, PPP1R1B, LAMB4, TM7SF3, SLC22A3, COL7A1, ALOX15, ANLN

Study: GSE156701
